# Urogenital Abnormalities

Organism: Homo sapiens
Source: DisGeNET, all sources
Class: Congenital Abnormality

Score 0.3 or more (7):
DDX6 FGD1 TGFB2 APC2 WDR37 SUZ12 SAMD9

Score 0.1 to 0.3 (10):
CAMK2A FSHR ITGA6 ITGB4 NF1 PLEC VWF MED12 AASS NLRP7

Score below 0.1, mostly text-mined (25):
WT1, ATRX, G6PC3, BBS1, MYRF, CYP2B6, FGFR2, GATA2, GDNF, GFRA1, HOXA13, HRAS, OPHN1, PAX2, PAX6, PGK1, RET, HNF1B, LZTR1, TP63, ZEB2, WT1-AS, BBS10, BBS12, DEL11P13

UMLS: C0042063
